Organism: Homo sapiens
Source: CellMarker 2.0
Tissue: Muscle
Condition: normal

Marker genes (1):
- CLEC14A (C-type lectin domain containing 14A): experiment (PMID 31852888)

Cell type: Myogenic cell, Muscle
Cell Ontology: CL:0008020
Papers: Human muscle-derived CLEC14A-positive cell regenerate muscle independent of PAX7. Nature communications 2019 (PMID 31852888)
